PFDN1 (Homo sapiens): relations recorded in curated interaction databases

PFDN1 interacts with AARSD1 (BioGRID) [PMID 22863883]; ACTA1 (BioGRID) [PMID 14634002]; ACTB (HPRD) [PMID 11535601, 14634002]; ALB (IntAct/BioGRID) [PMID 21900206]; ALK (IntAct/BioGRID) [PMID 35384245]; ARHGAP32 (BioGRID) [PMID 33961781]; ARHGEF39 (IntAct/BioGRID) [PMID 32203420]; ARHGEF6 (BioGRID) [PMID 33961781]; ARHGEF7 (BioGRID) [PMID 33961781]; BAP1 (BioGRID) [PMID 35446349]; BRK1 (IntAct/BioGRID) [PMID 21900206]; BTRC (BioGRID) [PMID 25900982]; CCDC6 (BioGRID) [PMID 35384245]; CCDC85A (IntAct/BioGRID) [PMID 21900206]; CCT2 (BioGRID) [PMID 35271311]; CCT4 (BioGRID) [PMID 35271311]; CCT6A (BioGRID) [PMID 35271311]; CCT7 (BioGRID) [PMID 35271311]; CCT8 (BioGRID) [PMID 35271311]; CEP126 (IntAct/BioGRID/HPRD) [PMID 16169070]; CHGA (IntAct/BioGRID) [PMID 21900206]; CPEB1 (IntAct/BioGRID) [PMID 35140242]; DCAF4 (BioGRID) [PMID 33961781]; DCAF5 (IntAct/BioGRID) [PMID 28514442, 33961781]; DCAF6 (BioGRID) [PMID 33961781].
PFDN1 interacts with DCAF7 (IntAct) [PMID 35016035]; DCTN1 (IntAct/BioGRID) [PMID 21900206]; DEFA1 (IntAct/HPRD) [PMID 16169070]; DEFA1B (IntAct/HPRD) [PMID 16169070]; DEFB123 (BioGRID) [PMID 33961781]; DMAP1 (IntAct/BioGRID) [PMID 32296183]; DPP8 (BioGRID) [PMID 22863883]; DTL (BioGRID) [PMID 33961781]; DUSP9 (BioGRID) [PMID 27432908]; DYNC1I1 (BioGRID) [PMID 28718761]; DYNC1I2 (BioGRID) [PMID 28718761]; E2F4 (BioGRID) [PMID 35253629]; EDRF1 (IntAct/BioGRID) [PMID 21900206]; EEF1AKMT3 (BioGRID) [PMID 23349634]; EGFR (IntAct/BioGRID) [PMID 35384245]; EGLN3 (BioGRID) [PMID 26972000]; EIF3C (IntAct/BioGRID) [PMID 21900206]; EIF4A2 (IntAct/BioGRID) [PMID 21900206]; ELAC2 (BioGRID) [PMID 22863883]; ELSPBP1 (BioGRID) [PMID 33961781]; EOMES (IntAct/BioGRID) [PMID 21900206]; ERCC8 (BioGRID) [PMID 29531219]; ESS2 (IntAct/BioGRID) [PMID 21900206]; EXT2 (IntAct/BioGRID) [PMID 21900206]; EZH2 (IntAct/BioGRID) [PMID 21900206].
PFDN1 interacts with FAM20C (IntAct/BioGRID) [PMID 21900206]; FBXW4 (BioGRID) [PMID 23658844]; FEN1 (BioGRID) [PMID 22863883]; FHIP1A (IntAct) [PMID 34882091]; FZR1 (BioGRID) [PMID 33306668]; GEMIN5 (IntAct/BioGRID) [PMID 26496610]; GET3 (IntAct/BioGRID) [PMID 21900206]; GIT1 (IntAct/BioGRID/HPRD) [PMID 16169070, 21900206, 33961781]; GIT2 (BioGRID) [PMID 33961781]; GNB1 (IntAct/BioGRID) [PMID 26496610, 33961781]; GNB2 (IntAct/BioGRID) [PMID 28514442, 33961781, 37689310]; GPRASP1 (BioGRID/HPRD) [PMID 16169070]; HAP1 (IntAct/BioGRID/HPRD) [PMID 16169070]; HARS1 (BioGRID) [PMID 22863883]; HDAC1 (IntAct/BioGRID) [PMID 24981860, 31980649]; HDAC4 (BioGRID) [PMID 27684187]; HIF1AN (BioGRID) [PMID 26972000]; HIP1 (IntAct/BioGRID/HPRD) [PMID 16169070]; HMGXB3 (IntAct/BioGRID) [PMID 21900206]; HOXD8 (IntAct/BioGRID) [PMID 21900206]; IFT140 (IntAct/BioGRID) [PMID 21900206]; IGBP1 (BioGRID) [PMID 22939629]; IKBKE (IntAct) [PMID 17353931]; IMMT (IntAct/BioGRID/HPRD) [PMID 16169070, 21900206]; INPP5K (IntAct/BioGRID) [PMID 21900206].
PFDN1 interacts with JADE1 (IntAct/BioGRID) [PMID 21900206]; KATNA1 (BioGRID) [PMID 33961781]; KATNAL1 (BioGRID) [PMID 33961781]; KATNB1 (BioGRID) [PMID 33961781, 37689310]; KBTBD4 (BioGRID) [PMID 33417871]; KIAA0408 (IntAct/BioGRID) [PMID 21900206]; KIF21A (IntAct/BioGRID) [PMID 26496610]; KLHDC2 (IntAct/BioGRID) [PMID 28514442, 33961781]; KRTAP13-3 (BioGRID) [PMID 33961781]; LARP4 (BioGRID) [PMID 33961781]; LRIF1 (BioGRID/HPRD) [PMID 16169070]; MAP3K3 (IntAct) [PMID 14743216]; MAPK7 (IntAct/BioGRID) [PMID 23602568, 31980649, 32707033]; MAPT (IntAct) [PMID 35063084]; MED31 (IntAct/BioGRID/HPRD) [PMID 16169070]; MLLT10 (BioGRID) [PMID 33961781]; MOB3C (BioGRID) [PMID 37536630]; MSN (BioGRID) [PMID 35271311]; MTFR1L (BioGRID) [PMID 33961781]; NDC80 (IntAct/BioGRID) [PMID 21900206]; NEDD1 (BioGRID) [PMID 33961781]; NEK10 (IntAct/BioGRID) [PMID 32707033]; NLRP2 (BioGRID) [PMID 33961781]; NR2F1 (IntAct/BioGRID) [PMID 21900206]; NR3C1 (BioGRID) [PMID 31182584].
PFDN1 interacts with NRDC (BioGRID) [PMID 22863883]; NSUN2 (BioGRID) [PMID 22863883]; NUBP2 (BioGRID) [PMID 22939629]; P3H1 (BioGRID) [PMID 22863883]; PCM1 (BioGRID) [PMID 35384245]; PDCL3 (BioGRID) [PMID 35271311]; PDE4DIP (IntAct/BioGRID) [PMID 21900206]; PDHB (IntAct/BioGRID) [PMID 21900206]; PDRG1 (BioGRID) [PMID 33961781]; PFDN2 (IntAct/BioGRID/HPRD) [PMID 14634002, 16876117, 22939629, 24981860, 26344197, 28514442 and 1 more]; PFDN4 (IntAct/BioGRID/HPRD) [PMID 14634002, 22939629, 24981860, 26344197, 28514442, 33961781]; PFDN5 (BioGRID/HPRD) [PMID 14634002, 22844532, 22863883, 22939629, 24981860, 26344197 and 1 more]; PFDN6 (BioGRID/HPRD) [PMID 14634002, 22939629, 24981860, 26344197, 33961781, 35271311]; PIK3R4 (IntAct/BioGRID) [PMID 32707033]; PKP4 (BioGRID) [PMID 33961781]; PLEKHA6 (BioGRID) [PMID 33961781]; PLXNB2 (IntAct/BioGRID) [PMID 21900206]; POC1A (IntAct/BioGRID) [PMID 26638075]; POC1B (IntAct/BioGRID) [PMID 26638075]; PPP1R12A (BioGRID) [PMID 22863883]; PPP2CA (BioGRID) [PMID 22863883]; PRKACB (BioGRID) [PMID 22863883]; PRKAG3 (IntAct/BioGRID) [PMID 28514442, 31900314, 32707033, 33961781]; PRKD2 (IntAct/BioGRID) [PMID 21900206]; PRPF19 (BioGRID) [PMID 29395067].
PFDN1 interacts with PRPF4 (IntAct/BioGRID) [PMID 19615732]; PRPS1 (BioGRID) [PMID 22863883]; PSME1 (IntAct/BioGRID/HPRD) [PMID 16169070]; PTGES3L-AARSD1 (BioGRID) [PMID 22863883]; PTN (IntAct/BioGRID) [PMID 21900206]; PUS1 (BioGRID) [PMID 22863883]; RBM47 (BioGRID) [PMID 29395067]; RC3H2 (BioGRID) [PMID 33961781]; RET (IntAct/BioGRID) [PMID 35384245]; RFWD3 (IntAct/BioGRID) [PMID 26496610]; RIF1 (IntAct) [PMID 16169070]; RIGI (BioGRID) [PMID 32513696]; RMI1 (IntAct/BioGRID) [PMID 21900206]; RNPS1 (IntAct) [PMID 17353931]; ROCK2 (BioGRID) [PMID 33961781]; ROR2 (IntAct/BioGRID) [PMID 35384245]; RPL10 (BioGRID) [PMID 33961781]; RPLP1 (IntAct/BioGRID/HPRD) [PMID 16169070]; RPS28 (IntAct/BioGRID) [PMID 21900206]; SAMM50 (BioGRID) [PMID 32877691]; SEC31A (IntAct/BioGRID) [PMID 21900206]; SETSIP (BioGRID) [PMID 22863883]; SH3GL1 (BioGRID) [PMID 22863883]; SKIC2 (BioGRID) [PMID 24981860]; SKIC3 (BioGRID) [PMID 24981860].
PFDN1 interacts with SKIC8 (IntAct/BioGRID) [PMID 24981860, 33961781]; SKP2 (HPRD) [PMID 14615539]; SMAP2 (BioGRID) [PMID 29395067]; SNRNP40 (BioGRID) [PMID 33961781]; SNX5 (IntAct/BioGRID) [PMID 21900206]; SPIN2B (BioGRID) [PMID 33961781]; SPTBN4 (IntAct/BioGRID) [PMID 21900206]; SUMO3 (IntAct/BioGRID) [PMID 21900206]; SYNDIG1 (IntAct/HPRD) [PMID 16169070]; TACC1 (BioGRID) [PMID 33961781]; TERT (BioGRID) [PMID 23741361]; TRAF7 (BioGRID) [PMID 33961781]; TSN (BioGRID) [PMID 22863883]; TTC38 (IntAct/BioGRID) [PMID 21900206]; TUBA1A (IntAct/BioGRID) [PMID 14634002, 29568061]; TUBA1B (BioGRID) [PMID 35271311]; TUBB4B (IntAct/BioGRID) [PMID 20360068, 35271311]; TUBG1 (IntAct/BioGRID) [PMID 29568061]; TYMS (BioGRID) [PMID 33961781]; UGGT1 (BioGRID) [PMID 22863883]; VBP1 (IntAct/BioGRID/HPRD) [PMID 14634002, 24981860, 26344197, 26496610, 28514442, 33961781]; VHL (BioGRID) [PMID 33137104]; VOPP1 (IntAct) [PMID 16169070]; WDR86 (BioGRID) [PMID 33961781]; WRAP73 (IntAct/BioGRID) [PMID 17353931].
PFDN1 interacts with YAF2 (BioGRID) [PMID 27684187]; YEATS4 (BioGRID/HPRD) [PMID 11521196]; YTHDF2 (BioGRID) [PMID 29395067]; ZNF235 (IntAct/BioGRID) [PMID 21900206]; ZRANB1 (BioGRID) [PMID 35944360].
PFDN1 is in a complex with PFDN2 (IntAct/CORUM) [PMID 12456645, 14634002, 14681455, 31738558, 32699605]; PFDN4 (IntAct/CORUM) [PMID 12456645, 14634002, 14681455, 31738558, 32699605]; PFDN5 (IntAct/CORUM) [PMID 12456645, 14634002, 14681455, 31738558, 32699605]; PFDN6 (IntAct/CORUM) [PMID 12456645, 14634002, 14681455, 31738558, 32699605]; VBP1 (IntAct/CORUM) [PMID 12456645, 14634002, 14681455, 31738558, 32699605].